Organism: Homo sapiens
Source: Enrichr library GO Molecular Function 2026
Set type: genes annotated to a Gene Ontology molecular function
Resource: http://www.geneontology.org/

Genes (9):
- RBM20 (RNA binding motif protein 20)
- RNPC3 (RNA binding region (RNP1, RRM) containing 3)
- RBPMS (RNA binding protein, mRNA processing factor)
- HNRNPL (heterogeneous nuclear ribonucleoprotein L)
- RBM4 (RNA binding motif protein 4)
- RBM24 (RNA binding motif protein 24)
- RBM41 (RNA binding motif protein 41)
- RBM7 (RNA binding motif protein 7)
- ELAVL4 (ELAV like RNA binding protein 4)

Gene set: Pre-mRNA Intronic Binding (GO:0097157)
